Singleton-Merten Syndrome 2
Homo sapiens, Rat Genome Database disease ontology annotations

A syndrome with variable expression of glaucoma, aortic calcification, and skeletal abnormalities, without dental anomalies. (OMIM)

Identifier: DOID:9002133
Synonyms: SGMRT2
Parent terms: is a Singleton Merten Syndrome
Evidence codes: IAGP association of genotype and phenotype

Genes annotated directly (1):
- RIGI (RNA sensor RIG-I): IAGP from ClinVar; IAGP from OMIM; IAGP from ClinVar PMID:19859543; 3 more
